# cerebellar ataxia, neuropathy, and vestibular areflexia syndrome

Organism: Xenopus laevis
Source: Alliance of Genome Resources disease annotations
Evidence codes: IEA electronic annotation

A syndrome characterized by adult onset of features ranging from isolated sensory peripheral neuropathy to slowly progressive cerebellar ataxia, neuropathy, and vestibular areflexia that has material basis in homozygous or compound heterozygous pentanucleotide repeat expansion or truncation mutations in the RFC1 gene on chromosome 4p14. Additional associated features include cough and gastroesophageal reflux.

Associated genes (1):
- rfc1.L (replication factor C subunit 1 L homeolog): implicated via orthology, IEA based on RFC1 (Hsa)

Identifier: DOID:0070148
Synonyms: CANVAS; CEREBELLAR ATAXIA WITH NEUROPATHY AND BILATERAL VESTIBULAR AREFLEXIA SYNDROME; hereditary sensory and autonomic neuropathy type 1B; hereditary sensory and autonomic neuropathy, type IB; hereditary sensory and autonomic neuropathy, type I, with cough and gastroesophageal reflux; hereditary sensory neuropathy type 1B
Parent terms: is a hereditary sensory and autonomic neuropathy; is a autosomal recessive disease; is a cerebellar ataxia; is a syndrome; is a gastroesophageal reflux disease; is a Bilateral Vestibulopathy; is a Cough
